# IRX1 (iroquois homeobox 1)

Organism: Homo sapiens
Source: ChEA3, Enrichr query co-occurrence library
Content: the 300 genes that most often appear with the factor in gene lists submitted for enrichment analysis

Co-occurring genes (299):
IRX2, IRX3, DLEC1, GATA3, OSER1, IRX5, SOX9, PXDN, BHLHE40, TINAGL1, FOXC1, EGR1, SLIT2, SFRP1, PTP4A3, LPAR1, FOS, MRTFA, HOOK2, CCN2, PLPPR3, NRN1, MAFB, DLK1, NCOA3,
MEIS2, EBF1, CELSR1, CXCL12, TFAP2A, CCN1, KIT, TFAP2B, NR2F2, IGFBP5, CCND1, KLF4, TBX3, ID4, MN1, DDR2, PDZRN3, FLRT2, FOXQ1, CXXC1, SMIM29, NTRK2, THBS1, EFNB2, FGFR1,
SOX11, BMP7, NFIB, EBF3, AURKB, ZIC1, RGMA, FST, COL1A1, CDH11, CXCL10, CYP26B1, SFRP2, IGFBP3, EN1, COL5A1, PDGFRA, GAS1, PCDH7, WNT5A, ID3, CDH4, DUSP4, LRIG1, PITX2,
FGFR2, IRX4, EBF2, NFIX, ZFHX3, MAF, EFEMP1, BMPER, CADM1, CACNA1A, BCL11A, BCL11B, CYP1B1, GFRA1, SHISA2, GADD45G, FZD7, SERPINB8, LOXL2, MSX1, ZBTB16, WNT4, ANK1, NTN1, EDNRB,
TBX15, NR2F1, PTN, CDH13, EGR2, SGK1, SNAI2, TSHZ3, NRP1, MEIS1, TWIST1, EFNA5, PROX1, NRG1, LGALSL, HHAT, MECOM, GJA1, MME, BMP2, ID1, NR4A1, SMOC2, HTRA1, ATF3,
TGFBI, GBX2, GALNTL6, LHFPL3, PCDHB16, TNC, FOXC2, MLF2, DDIT4, CCL2, NR4A2, CXCR4, SLC6A2, TIMP3, NPRL3, SALL3, EPHA4, KIF26B, CITED2, LEF1, IRS1, SLIT1, JUN, TENM4, DUSP6,
PHLDA1, ENPP2, SMAD7, LMX1B, AQP1, DPYSL2, CXCL14, RUNX1T1, PXMP2, TGFB2, ACKR3, PRRX1, SORCS2, TMEM132C, MSX2, COL1A2, SIX1, MYC, CNTN1, AKAP12, ITM2C, TGFBR3, ADRA2A, POSTN, TCF7L2,
TWIST2, FZD1, BMP4, ACTA2, VIM, FOXA1, CDH2, CAV1, CDKN1A, ANO1, FAT4, COBL, SPRY1, GDF15, SERPINE2, CCND2, PLK2, COL8A1, ROBO1, POLR2D, NELL2, ESRRG, EYA2, JAG1, LTBP3,
GPC6, KDR, GREM1, ETS1, BASP1, PRICKLE1, DPP6, SEMA3C, COL6A1, ADAMTS1, EPAS1, LHX2, SHOX2, LPL, PLPP3, ID2, CLU, PRDM16, NUAK1, EGFR, NCALD, ADAMTS5, SOX2, MEST, SPON1,
KRT18, DUSP12, DPYSL3, FBLN2, CDKN1C, DLL1, CDO1, SPRY2, GATA6, COL4A2, FABP5P1, IRS2, CBLN1, PCDH17, PLXNA2, SULF2, FZD9, KLF2, DCN, FZD2, COL14A1, SEMA6A, MYL9, HAS2, EPHA3,
TXNIP, VSIG2, TFAP2C, CHD6, LIMCH1, GAS6, CEBPA, PIK3R1, IGFBP2, PCDH10, FOSL2, TAGLN, EMX2, FZD8, GRB14, PAX6, CA2, SALL1, FN1, AGTR1, LRATD1, PAPPA, DACH1, MGP, GREM2,
APCDD1, IGFBP4, GADD45B, ADM, COL4A1, COL12A1, MRC2, FRZB, CADPS2, NTF3, NCAM1, UNC5B, EGR3, ALCAM, SEMA5A, SULF1, FAT1, TRIB2, CTNND2, FBN2, POU3F3, RPRM, FOXA2, PDK4
